Set: Abnormal Megakaryocyte Morphology MP:0002417
Species: Mus musculus
Database: Enrichr library MGI Mammalian Phenotype Level 4 2024
Set type: genes associated with a phenotype
Resource: http://www.informatics.jax.org/

Genes (32):
Dcc Abcg5 Agbl4 Ano6 Asxl1 Cbfb Cblif Crebbp Fli1 Gata1 Il6st Irf8 Jak2 Myb Myh9 Nfe2 Npm1 Pik3c2a Pip5k1c Rasa3 Runx1 S1pr4 Samd9l Sh2b3 Slc4a4
Smap1 Stim1 THUMPD3-AS1 Was Wdr1 Zfp385a Zfpm1
